# NONHSAG002238

Organism: Homo sapiens
Source: miEAA, NPInter precursor

microRNAs (2):
hsa-mir-107, hsa-mir-150
